Compound: LENPERONE
Species: Homo sapiens
Database: Probes & Drugs

Targets (5):
- AMPC: biochemical pActivity 5.85
- HTR1A (5-hydroxytryptamine receptor 1A): biochemical pActivity 6.52
- HTR2A (5-hydroxytryptamine receptor 2A): biochemical pActivity 8.38
- HTR2B (5-hydroxytryptamine receptor 2B): biochemical pActivity 8.38
- HTR2C (5-hydroxytryptamine receptor 2C): biochemical pActivity 6.46
